Organism: Danio rerio
Source: FishEnrichr library GO Biological Process 2018
Set type: genes annotated to a Gene Ontology biological process

Genes (27):
- bmpr2b (bone morphogenetic protein receptor type 2b)
- acvr2aa (activin A receptor type 2Aa)
- tgfbr1b (transforming growth factor, beta receptor 1 b)
- tgfb5 (transforming growth factor, beta 5)
- dynlrb1 (dynein, light chain, roadblock-type 1)
- acvr2ba (activin A receptor type 2Ba)
- acvrl1 (activin A receptor like type 1)
- acvr1bb (activin A receptor type 1Bb)
- tgfbr2b (transforming growth factor beta receptor 2b)
- LOC100331938
- mstnb (myostatin b)
- si:dkey-101k6
- bmpr1ab (bone morphogenetic protein receptor type 1Ab)
- tgfbr1a (transforming growth factor, beta receptor 1 a)
- bmpr1ba (bone morphogenetic protein receptor type 1Ba)
- acvr2ab (activin A receptor type 2Ab)
- dusp22a (dual specificity phosphatase 22a)
- tgfb1a (transforming growth factor, beta 1a)
- bmpr1bb (bone morphogenetic protein receptor type 1Bb)
- dusp22b (dual specificity phosphatase 22b)
- bmpr2a (bone morphogenetic protein receptor type 2a)
- bmpr1aa (bone morphogenetic protein receptor type 1Aa)
- tgfb3 (transforming growth factor, beta 3)
- acvr1ba (activin A receptor type 1Ba)
- tgfb1b (transforming growth factor, beta 1b)
- tgfb2 (transforming growth factor, beta 2)
- acvr1l (activin A receptor, type 1 like)

Gene list: cellular response to transforming growth factor beta stimulus (GO:0071560)
